Organism: Macaca mulatta
Source: Gene Ontology annotations
Aspect: biological process
Evidence codes: IEA electronic annotation

Genes annotated directly (3):
- DHFR2 (dihydrofolate reductase 2): involved in, IEA
- DTYMK (deoxythymidylate kinase): involved in, IEA
- TK1: involved in, IEA

GO term: thymidine biosynthetic process
The chemical reactions and pathways resulting in the formation of thymidine, deoxyribosylthymine thymine 2-deoxyriboside, a deoxynucleoside very widely distributed but occurring almost entirely as phosphoric esters in deoxynucleotides and deoxyribonucleic acid, DNA.
Identifier: GO:0046105
Synonyms: deoxyribosylthymine biosynthesis; deoxyribosylthymine biosynthetic process; thymidine anabolism; thymidine biosynthesis; thymidine formation; thymidine synthesis
Parent terms: is a thymidine metabolic process; is a pyrimidine deoxyribonucleoside biosynthetic process
